# primary spermatocyte cyst

Organism: Drosophila melanogaster
Source: Alliance of Genome Resources curated wild-type expression

Male germline cyst containing 16 primary spermatocytes.

Genes expressed here (7):
- zpg (zero population growth): (third instar larval stage, immunohistochemistry) PMID:11973283
- yin (yin): (spermatogenesis, northern) PMID:9730971; (adult stage, northern) PMID:9730971; 2 more
- spag4 (sperm-associated antigen 4): (adult stage, RNA in situ) PMID:20647369
- rpk (ripped pocket): (spermatogenesis, RNA in situ) PMID:9545267; (adult stage, RNA in situ) PMID:9545267
- twe (twine): (spermatogenesis, transcript expression) PMID:1286615; (adult stage, transcript expression) PMID:1286615
- stil (stand still): (third instar larval stage, immunohistochemistry) PMID:10101125; (adult stage, immunohistochemistry) PMID:10101125
- Dhod (Dihydroorotate dehydrogenase): (adult stage, RNA in situ) PMID:7854318; (spermatogenesis, RNA in situ) PMID:7854318

Further genes annotated to more specific terms (100):
sowi, tbrd-2, glob2, tbrd-1, hale, eIF4E3, dany, glob3, Pglym87, tbrd-3, eIF4G1, Rab11, whip, f-cup, spd-2, aly, sau, gammaCOP, pcm, me31B, orb, Tbp, h-cup, lola, Fs,
ProtB, ProtA, swif, CG8349, CG11700, sm, Hrb98DE, CG15278, comr, aub, m-cup, s-cup, hubl, wuc, t-cup, larp, sunz, tomb, c-cup, nonA, Dgkepsilon, sqd, Prosalpha3, blanks, Usf,
d-cup, mars, Trf2, knon, p-cup, topi, Mst36Fa, fest, CG3330, cola, soti, Actbeta, spaw, PpY-55A, eIF4E1, CG3927, ms(2)29F, aust, mbl, ZAP3, CG4480, TrxT, Rbp4, robl62A, Rcd-1r,
vib, r-cup, coil, heph, schuy, tomboy20, Mzt1, Hml, uri, Trx2, Ste12DOR, CG33309, E(z), boly, Marf, Mst36Fb, alphaCOP, tomboy40, ps, bb8, bam, DCP1, wa-cup, fzo, w-cup

Identifier: FBbt:00004938
Parent terms: is a spermatocyte cyst
Child terms with annotated genes: primary spermatocyte (101); polar primary spermatocyte cyst (5); mature primary spermatocyte cyst (5)
